Alstrom syndrome
Mus musculus, Alliance of Genome Resources disease annotations

A syndrome that is characterized by multiorgan dysfunction. The key features are childhood obesity, blindness due to congenital retinal dystrophy, and sensorineural hearing loss with autosomal recessive inheritance and has material basis in mutations in the ALMS1 gene.

Identifier: DOID:0050473
Synonyms: ALMS; ALSS; Alstrom's syndrome; Alstrom Hallgren syndrome; Alstroms syndrome
Parent terms: is a autosomal recessive disease; is a ciliopathy; is a retinitis pigmentosa; is a syndrome; is a motor peripheral neuropathy
Evidence codes: IEA electronic annotation; TAS traceable author statement

Associated genes (1):
- Alms1 (ALMS1, centrosome and basal body associated): implicated, TAS (Alms1<m2Btlr>); TAS (Alms1<m3Btlr>); TAS (Alms1<L2131X>) PMID:17206865; 3 more | implicated via orthology, IEA based on ALMS1 (Hsa); IEA based on ALMS1 (Hsa), alms1 (Dre)
